# histone H3K36me3 reader activity

Organism: Homo sapiens
Source: Gene Ontology annotations
Aspect: molecular function
Evidence codes: IBA biological aspect of ancestor; IDA direct assay; IEA electronic annotation; ISS sequence or structural similarity

A histone reader that recognizes a histone H3 trimethylated at lysine 36.

Genes annotated directly (7):
- ZMYND11 (zinc finger MYND-type containing 11): enables, IDA PMID:24675531; ISS; IBA; IEA
- PHF1 (PHD finger protein 1): enables, IDA PMID:23142980; IDA PMID:23273982; IEA
- SGF29 (SAGA complex associated factor 29): enables, IDA PMID:20850016
- MTF2 (metal response element binding transcription factor 2): enables, IEA
- PWWP2A (PWWP domain containing 2A): enables, IDA PMID:30327463
- MSH6 (mutS homolog 6): enables, IDA PMID:23622243
- PHF19 (PHD finger protein 19): enables, IDA PMID:23104054; IDA PMID:23160351; IDA PMID:23273982; IEA

Identifier: GO:0140003
Parent terms: is a histone H3 reader activity
